aromatase activity
Homo sapiens, Gene Ontology annotations

Catalysis of the reaction: 3 O2 + 3 reduced [NADPH--hemoprotein reductase] + testosterone = 17beta-estradiol + formate + 4 H+ + 4 H2O + 3 oxidized [NADPH--hemoprotein reductase]. Also converts androst-4-ene-3,17-dione into estrone.

Identifier: GO:0070330
Parent terms: is a oxidoreductase activity, acting on paired donors, with incorporation or reduction of molecular oxygen, reduced flavin or flavoprotein as one donor, and incorporation of one atom of oxygen
Aspect: molecular function
Evidence codes: EXP inferred from experiment; IBA biological aspect of ancestor; IDA direct assay; IEA electronic annotation

Genes annotated directly (2):
- CYP2D7 (cytochrome P450 family 2 subfamily D member 7 (gene/pseudogene)): enables, IDA PMID:15051713
- CYP19A1 (cytochrome P450 family 19 subfamily A member 1): enables, IDA PMID:19129847; IDA PMID:26482249; EXP PMID:27702664; EXP PMID:2848247; 2 more

Shown not to apply (1):
- CYP2D7 : enables, IDA PMID:18838503
